apoptosome assembly
Rattus norvegicus, Gene Ontology annotations

The aggregation, arrangement and bonding together of the apoptosome, a multisubunit protein complex involved in the signaling phase of the apoptotic process.

Identifier: GO:0097314
Synonyms: apoptosome formation
Parent terms: is a protein-containing complex assembly; part of apoptotic signaling pathway
Aspect: biological process
Evidence codes: ISO sequence orthology

Genes annotated directly (2):
- Kcnq2 (potassium voltage-gated channel subfamily Q member 2): acts upstream of or within, ISO
- Kcnq3 (potassium voltage-gated channel subfamily Q member 3): acts upstream of or within, ISO
